Disease: CD40 ligand deficiency
Species: Rattus norvegicus
Database: Alliance of Genome Resources disease annotations
Description: A combined T cell and B cell immunodeficiency that is a X-linked immunodeficiency with hyperimmunoglobulin M (XHIM) affecting isotype switching and is caused by the absence of CD40 ligand which is normally expressed on activated CD4+ T cells. Individuals with this mutation are unable to switch from IgM to IgG, IgA and IgE.
Identifier: DOID:0060022
Synonyms: HIGM1; HIGM1 syndrome; HIGM1 syndromes; HIGMX-1; hyper-IgM immunodeficiency syndrome, type 1; Hyper IgM Syndrome 1
Parent terms: is a X-linked recessive disease; is a hyperimmunoglobulin syndrome; is a combined T cell and B cell immunodeficiency
Child terms with annotated genes: ectodermal dysplasia and immunodeficiency 1 (1)
Evidence codes: IEA electronic annotation

Associated genes (1):
- Cd40lg (CD40 ligand): implicated via orthology, IEA based on CD40LG (Hsa)

Further genes annotated to more specific terms (1):
Ikbkg
